r6 part of dorsal parvicellular reticular formation
Mus musculus, Enrichr library Allen Brain Atlas

Set type: genes expressed above or below the brain average in a brain structure
Resource: http://www.brain-map.org/

Up-regulated or higher (301):
Alkbh6, Gsdmd, Ankrd55, Map3k11, P2ry2, Hjurp, Steap4, Ca1, Dis3, Acbd3, Rnd2, Nkrf, Slc11a2, C9ORF173, Hpd, Tnni1, Jakmip2, N4bp2, Stat3, Sacm1l, Anxa2, Cdk2ap1, Tyms, Aspg, Parp16,
Plcd4, Lin54, Gpaa1, ZNF502, Atp1b4, Phox2b, Galnt12, Lrp2, G0s2, Eif4b, Wdr81, Prss37, Pms1, Pex14, Ooep, Kcnj1, KIAA0430, Mmrn2, P2rx6, Sall4, Spdya, Col14a1, Tmem102, Slc7a7, Atad2b,
Klhl8, Sox11, Nup205, Ttc9c, Stk31, Crebl2, Nr1h2, Ephb2, Glis2, Homer3, Entpd3, Vwa2, Zfp326, Ampd2, Chat, Zdhhc1, Tmem86b, Gmnn, Pigo, Lpin1, Kcnj14, Ptprcap, Cep290, Trarg1, Ppl,
Usp8, Neurog3, Senp5, Farsb, Sec31a, Lipe, Plcb3, Calcb, Tlr8, Tm2d1, Mfsd1, Mrps35, Mrpl10, Dnajc25, Bphl, Nup54, Sit1, Fmo3, Pax8, C11ORF73, Mbnl1, Als2cl, Mrps22, Dbx2, Art5,
Eda2r, Hmx1, Dipk1a, Klhdc7a, Ghsr, Cyp7a1, Spast, Popdc3, Tti2, Alms1, Sdr39u1, Cct8, Cd151, Glb1l3, Angptl2, Agpat3, Adam7, Gstm3, Pofut2, Lysmd1, Qtrt2, Ccdc68, Nod1, Mrpl20, Aktip,
Nsd1, Lats1, Smad6, C15ORF43, Creb3l2, Btbd2, Ttc12, Slbp, Gne, Ublcp1, Ehf, Gbx2, Or13g1, Mob2, Gem, Crygn, Gsdme, Adora3, Zbtb25, C2ORF43, Dnmt3a, Gmpr, Tnk2, Urb2, Mrgprf,
Agap1, Dtd1, Prmt1, TAS2R60, Dcaf15, Mto1, Sfxn5, Aen, Pkp1, Pigz, Eif5, Nap1l4, Mmp21, Slc4a8, Blmh, Slc9d1, Pappa, Gpr157, Btbd16, Pnkd, Ube2r2, Ankrd35, Pstk, Sgca, Tmem87a,
Idua, ZNF169, Zfp654, Cpne1, Fam120b, Ubr1, Cd109, Cldn14, Utf1, Wnt2b, Sema3c, Gadd45gip1, Dmxl1, Scamp1, Surf2, Scamp3, Itpr3, Yars1, Trim72, Chpf, Ddx51, Mrpl47, Dhrs13, Dcun1d4, Cdkl1,
Dgcr2, Pikfyve, Saxo6, Il7, Mrpl22, Wnt4, ZNF519, Nrf1, Scaper, Lsm4, Fastkd1, Krt13, Rbm11, Cavin1, Zfp618, Syt3, Syncrip, Ruvbl2, Ninj1, Fgf20, Rfk, Nr2c2ap, Mrps10, Gpr137, Adam9,
Hoxa2, Apobr, Hmgxb3, Pax2, Trex2, Gp6, Adamts3, Wdr5b, Tcirg1, Nccrp1, Epc2, Cep164, Lrrc27, Ndufab1, Glra4, Plekhn1, Scrib, Msh2, Lrsam1, Qrsl1, Tns1, Ptcd2, Lyzl6, Ttbk2, Ttk, Rtn2,
Aanat, Mre11a, Lrrtm2, Spink5, Alg2, Atp5mf, Galr2, Capn2, ZNF444, Siah3, Sv2c, Nherf2, Gfus, Fbxo5, Ing1, Gga3, Zcwpw1, Gja3, Slc27a2, Tmem80, Lsm3, Tubb4a, Ccdc42, Scgb3a1, Asb14,
Acad11, Tigd4, Gpr143, Ufsp2, Slc17a3, Kcnd1, Tyw2, Gpr107, LOC390937, Slco2b1, Hoxc11, Neurog1, P2rx5, Sftpc, Pcyox1l, Ddx52, Zbtb1, Atic, Spata9, Tekt5, Comtd1, Csnk1g2, SLC22A24, Casp14, Crbn

Down-regulated or lower (300):
Pcca Cyp7b1 Dcst1 Prnd Fblim1 Ttll6 Slc46a2 Ston1 Twist2 AKR1C4 Tpsg1 Ccnyl1 C1qc Gpr20 Btg2 Islr Pnpla1 Gpr26 Gda Myom3 OR5J2 Selenov Utp23 Apold1 Tom1l1
Fgd6 Kif2c Tap2 Krt40 Rfx4 Lif Wdpcp Gpx7 Tpd52l1 Slc25a35 Lcn6 Wfdc1 Fbxw4 Plpp2 ZNF7 Smagp OR11L1 Marcksl1 Nox4 Amacr Nnmt Necap2 ZNF644 Sytl4 Polr3f
Ccng1 Atg13 LOC730159 Sergef F3 Large2 Osbpl3 Fam162b Smtn Dapk1 Casp2 Casp7 Tinagl1 Cpne2 Acvr2a Slc26a11 Plek2 Mcoln2 Lsm6 Lama4 Slc12a7 Fndc8 Wipf1 Prrc1 Rnf2
Bicdl2 Osgep C1QTNF9B KIF4A Tgfb1 Ucma Gldc Cdc42ep2 Krt8 Zbtb8a Suclg2 Lrrc40 Ces4a Polr1g Eif4ebp1 Myod1 Rai14 Acyp1 Fancb Ripor2 Sh3yl1 Txndc12 Prss57 Aqr Fxyd1
Rdh5 Chd1 Fshr Snx15 Rnf169 Lysmd3 Rgma Tmem237 Ssr3 Pcdha2 Marchf1 Lsr Cav3 Plxnc1 Cldn8 Smad2 Dnase1l3 Spns3 Tbc1d21 Gpc6 Enpp3 Lzic Rbpms Apobec4 Stxbp2
Prdm9 Pcdhga6 Gpr132 Rtp2 C3ORF52 Klf4 Tmem119 Wdr5 Rangrf Spata4 Or6a2 Krt18 Pnliprp2 Spag8 Pck1 Csf2ra Pcdhga7 Slc25a38 Cdc6 Tent5b Slc17a4 Xrcc4 Pprc1 Gpr15 Slc26a2
Psmb8 Fos Lyplal1 C11ORF91 Ucp2 Unc5d Mettl8 Plac1 Adsl Serpina7 Mcm3 Hoxb1 Lrg1 Trib3 Zbtb8b Mad2l1 Ube2t Nubp2 Nckap1l Sap30bp Cd19 Smc1b Alg3 Xpo1 Trpc7
Oit3 Mtnr1b Lipm Hacl2 Rcn3 Nr3c1 Trp53rkb Alox12 Acss1 Otub2 H13 SERPINA1 Cyyr1 Pla1a Wdr64 Ccl25 Llgl2 Omp Cntnap3 Fermt1 Uhrf1 Txndc2 Icam2 Fcer1g Cfb
LOC102288414 Plb1 Krt15 Slc2a13 Epsti1 Aspn Aldh6a1 Slc66a1 Zic2 Or52i2 Epor Olah Lyg1 Fbxo48 Cd300e Slc6a14 Slc4a1ap Scarf1 Sh3bp2 Slc14a2 Frmpd2 Klk12 Adgrd1 C3ar1 Vwa3a
Shmt1 C10ORF32 C12ORF71 Anpep Or52j3 Rbbp8 Cxcl12 Catsperg2 Jam2 UGT2B7 As3mt Ctdspl Pdx1 TAS2R16 Ptk2 Ankrd44 Sec63 C1ORF54 Exoc6 Ccbe1 Rnase13 Nrap Matn4 Zfp354a Abcb7
C16ORF96 C8ORF76 Zfp551 Fabp7 Maob Ereg Mcfd2 Kcng3 Cdk5 Slc9a3 C9ORF135 Nupr1 Fancc Alkbh7 Cwf19l1 Lsm11 Mki67 Grik4 Ugt2a2 Npff Cldn6 Spata2 Lrrc3b Gpr146 Tmem185b
Igfbp1 Marveld1 C2ORF73 Kmo Slc1a3 Rtl6 Srsf9 Fcsk Cldn18 Tpd52 Cybb Zpld1 Kdm3a Opn1mw Tmem47 Mmp14 Hk3 Emp3 Snx33 Fancl Tmem95 C1qtnf2 Rassf1 Pank3 Cnfn
